# ZNF497 (zinc finger protein 497)

Organism: Homo sapiens
Source: ChEA3 tissue library, ovary
Content: genes co-expressed with the factor in samples of this tissue

Co-expressed genes (300):
TEPSIN, BRD4, MOB2, CRY2, CLIP3, FGFRL1, LRRC47, RFX1, TMEM8B, CLDN5, GNB1L, RP4-559A3.7, RPTOR, MIB2, EFEMP2, PIGQ, MIER2, LIMS2, ATN1, SCNN1D, WFS1, PASK, SLC67A1, KLHL25, HACL2,
GFOD3P, SLC34A3, LRPAP1, PTPN23, ADGRL1, WASH3P, ZSCAN25, TSC2, WIZ, GAL3ST2, NR1H2, PFKL, RASSF10, OTOR, SETD1B, ATP13A1, ACTG1P10, DMWD, DENND4B, AKAP8L, RP3-465N24.5, INTS1, PRR12, ADCY5, B4GALNT4,
TBC1D16, NISCH, KLHL26, OVOL3, HCFC1, NTN3, FBXL14, AHDC1, JMJD7-PLA2G4B, CD276, ZSWIM4, CASKIN2, ACACB, INF2, CDC5L, RGL4, ADRA2A, TTYH3, CC2D1A, FBN3, TMEM201, WDR24, LLGL1, KMT2B, WDR6,
NCOR2, MCOLN1, NOTCH3, ULK1, PKN1, PCNX3, CTD-2105E13.6, SCARF2, RERE, PRKCZ, ZNF324, FZD2, CTD-2192J16.24, UCK1, PLXNA1, MEX3A, ZNF213, CAPN10, FKBP8, COL6A2, ALG1L15P, SKI, PEX10, OCA2, PKD1P1,
RHBDF1, MED16, D2HGDH, NCDN, AKT1, DGKQ, GPR153, POMGNT2, BRME1, ARVCF, TBCD, FBLN2, AVPR2, ZDHHC8BP, TPPP, LTBP4, CILP2, RP11-486G15.1, HYAL2, RAB11B, MEGF6, KCNJ12, GATD3, COL6A1, ZNF71,
XAB2, CHERP, SLC12A7, CTB-75G16.1, DNAJC5, RGS12, HDAC5, RP11-1094M14.7, TRIM46, ARHGEF17, BTBD2, RP11-248J23.7, PLXND1, SLC26A11, ZNF142, RIPOR3, MYO9B, GAA, AC007192.4, RP11-831F12.3, SNED1, OR14A16, CTB-162E12.1, TUBB4A, ADGRE5,
PACS2, GTPBP6, ANKRD20A11P, LRFN3, PITPNM1, AL772307.1, PLXNB3, CHFR, FAM171A2, FOXK1, SALL3, GLI4, SBF1, RP11-452D2.1, RP5-827A12.2, SIX5, ANKS3, PCDHB12, LRRC43, RPS10P16, RAB40C, POU6F2, TSPAN32, ASPNAT, LRP3,
CROCC, GMPPB, EEF1GP6, NT5DC2, SDK2, DNAAF5, ZNF513, CTXN1, MTND6P18, CTDSP1, TP53TG5, CLEC4D, MAU2, GPER1, OR4A45P, MTMR9LP, NEURL4, PRELID1P2, AF196972.4, DMPK, CICP14, LAMB2, TCEA2, YBX2P1, IGLV3-32,
RP3-467N11.2, EIF4H, GLULP4, CRTC1, ABCA2, CHTF18, PTPN2P1, BANP, SNX21, POM121L10P, USP17L13, PLXNB2, SV2B, AGRN, RP11-54I5.1, FAAP100, RP11-561N12.8, IDUA, AC018804.6, SOX13, JKAMPP1, ANKRD52, CLDN3, KCTD9P2, PNPLA6,
YPEL5P2, RP11-420J11.1, PKD1P6, NOTCH1, SLC26A1, CHPF, PLXNB1, DTX2P1, ISYNA1, RP11-537I16.2, SH3TC1, EME2, RP11-667K14.8, ABHD8, MGRN1, AC129778.2, WDR86, OBSCN, CH507-9B2.5, INTS6P1, IGSF9B, RP11-123J14.4, UBE2O, RET, EHMT1,
SETD1A, SOX12, ZNF446, RNF44, NTHL1, ANAPC5, ZIC1, TMEM175, RP11-468E2.6, PCBP2P1, COMP, RP5-875O13.7, PRDM15, CBX2, EPHB4, PHRF1, ZNF316, TNFRSF25, UNC93B3, ZBTB45P1, DGKZ, MC1R, BAIAP3, AC090453.1, SEMA4C,
KCNA1, AC002543.2, CFAP410, GPR137, MICALL2, CCDC61, RP11-934B9.3, JAG2, TFDP2, EMC10, SLC38A10, KCNT1, EP400, KMT2D, IGSF8, IGF2, RP11-1212A22.1, CTC1, TNK2, CABIN1, SLC6A8, CHAD, LAMA5, THNSL2, MAP1S
